Organism: Rattus norvegicus
Source: Reactome, Enrichment Map gene sets
Note: members projected from human orthologs

Genes (17):
Cyp2a1, Cyp2a2, Cyp2a3, Cyp2b21, Cyp2d4, Cyp2f4, Cyp2j16, Cyp2j3, Cyp4a1, Cyp4a2, Cyp4a3, Cyp4a8, Cyp4b1, Cyp4f1, Cyp4f18, Cyp4f4, Cyp4f40

Pathway: Fatty acids
Identifier: 10184101
